Ogfrl1
Mus musculus, miEAA, miRTarBase mature

microRNAs (2):
- mmu-miR-124-3p
- mmu-miR-143-3p
